Organism: Homo sapiens
Source: CellMarker 2.0
Tissue: Dermis
Condition: normal

Marker genes (6):
- ACTA2 (actin alpha 2, smooth muscle): experiment (PMID 34274346)
- COL1A1 (collagen type I alpha 1 chain): experiment (PMID 34274346)
- COL1A2 (collagen type I alpha 2 chain): experiment (PMID 34274346)
- COL3A1 (collagen type III alpha 1 chain): experiment (PMID 34274346)
- FAP (fibroblast activation protein alpha): experiment (PMID 34274346)
- PDPN (podoplanin): experiment (PMID 34274346)

Cell type: Myofibroblast, Dermis
Cell Ontology: CL:0000186
Papers: Deciphering Mesenchymal Drivers of Human Dupuytren's Disease at Single-Cell Level. The Journal of investigative dermatology 2021 (PMID 34274346)
